GO term: nuclear chromosome
Species: Gallus gallus
Database: Gene Ontology annotations
Description: A chromosome that encodes the nuclear genome and is found in the nucleus of a eukaryotic cell during the cell cycle phases when the nucleus is intact.
Identifier: GO:0000228
Parent terms: is a chromosome; part of nuclear lumen
Child terms with annotated genes: condensed nuclear chromosome (53); GINS complex (3); Swr1 complex (7); nuclear origin of replication recognition complex (8); perichromatin fibrils (3); epsilon DNA polymerase complex (4); Ino80 complex (11); Swi5-Sfr1 complex (2); Slx1-Slx4 complex (2); Set3 complex (2); nuclear replication fork (31); Rpd3L-Expanded complex (2); Sin3-type complex (10); CMG complex (5)
Aspect: cellular component
Evidence codes: IBA biological aspect of ancestor; IEA electronic annotation; ISS sequence or structural similarity

Genes annotated directly (5):
- EME1 (essential meiotic structure-specific endonuclease 1): is active in, IEA
- NCAPD2 (non-SMC condensin I complex subunit D2): colocalizes with, IEA
- RAD51 (RAD51 recombinase): located in, ISS; IEA
- SPO11 (SPO11, initiator of meiotic double stranded breaks): is active in, IBA
- TOP1 (DNA topoisomerase I): colocalizes with, IEA

Genes annotated directly: located in, IEA (10):
- ATRX (ATRX, chromatin remodeler)
- BLM (Bloom syndrome RecQ like helicase)
- FIGNL1 (fidgetin like 1)
- HNRNPU (heterogeneous nuclear ribonucleoprotein U)
- PINX1 (PIN2 (TERF1) interacting telomerase inhibitor 1)
- SETX (senataxin)
- SLX4 (SLX4 structure-specific endonuclease subunit homolog)
- SMARCB1 (SWI/SNF related, matrix associated, actin dependent regulator of chromatin, subfamily b, member 1)
- SMC2 (structural maintenance of chromosomes 2)
- SMCHD1 (structural maintenance of chromosomes flexible hinge domain containing 1)

Further genes annotated to more specific terms (134):
- RNF212 (ring finger protein 212)
- TRIM24 (tripartite motif containing 24)
- CPSF6 (cleavage and polyadenylation specific factor 6)
- POLE3 (DNA polymerase epsilon 3, accessory subunit)
- A0A8V1A0G1
- TWNK (twinkle mtDNA helicase)
- SMC3 (structural maintenance of chromosomes 3)
- HUS1 (HUS1 checkpoint clamp component)
- TIMELESS (timeless circadian clock)
- SYCE3 (synaptonemal complex central element protein 3)
- MEI4 (meiotic double-stranded break formation protein 4)
- A0A8V0XNL9
- BRD8 (bromodomain containing 8)
- RAD9B (RAD9 checkpoint clamp component B)
- SHOC1 (shortage in chiasmata 1)
- VPS72 (vacuolar protein sorting 72 homolog)
- NOL6 (nucleolar protein 6)
- SFR1 (SWI5 dependent homologous recombination repair protein 1)
- AGO3 (argonaute 3, RISC catalytic component)
- SGF29 (SAGA complex associated factor 29)
- SAP130 (Sin3A associated protein 130)
- PRPF19 (pre-mRNA processing factor 19)
- CDX2 (caudal type homeobox 2)
- FKBP6 (FK506 binding protein 6)
- ACTR8 (ARP8 actin-related protein 8 homolog)
- RCC1 (regulator of chromosome condensation 1)
- ACTR6 (ARP6 actin-related protein 6 homolog)
- XPA (XPA, DNA damage recognition and repair factor)
- INO80 (INO80 complex subunit)
- INO80B (INO80 complex subunit B)
- ORC4 (origin recognition complex subunit 4)
- MCM10 (minichromosome maintenance 10 replication initiation factor)
- PSMC3IP (PSMC3 interacting protein)
- RAD9A (RAD9 checkpoint clamp component A)
- POLE2 (DNA polymerase epsilon 2, accessory subunit)
- BRCA2 (BRCA2, DNA repair associated)
- INO80D (INO80 complex subunit D)
- NIFK (nucleolar protein interacting with the FHA domain of MKI67)
- RSPH1 (radial spoke head 1 homolog)
- BRCA1 (BRCA1 DNA repair associated)
- SYCP3 (synaptonemal complex protein 3)
- ZRANB3 (zinc finger RANBP2-type containing 3)
- RPA1 (replication protein A1)
- LRPPRC (leucine rich pentatricopeptide repeat containing)
- TIPIN (TIMELESS interacting protein)
- TEX12 (testis expressed 12)
- WDHD1 (WD repeat and HMG-box DNA binding protein 1)
- ING1 (inhibitor of growth family member 1)
- NUFIP1 (NUFIP1, FMR1 interacting protein 1)
- POLE4 (DNA polymerase epsilon 4, accessory subunit)
- ADD3 (adducin 3 (gamma))
- ACTL6A (actin like 6A)
- MCM2 (minichromosome maintenance complex component 2)
- MCM3 (minichromosome maintenance complex component 3)
- HORMAD1 (HORMA domain containing 1)
- ORC6 (origin recognition complex subunit 6)
- POLE (DNA polymerase epsilon, catalytic subunit)
- PRIM2 (primase (DNA) subunit 2)
- SUN2 (Sad1 and UNC84 domain containing 2)
- LOC424727 (structure-specific endonuclease subunit SLX1-like)
- ORC3 (origin recognition complex subunit 3)
- ACTR5 (ARP5 actin-related protein 5 homolog)
- SMARCAL1 (SWI/SNF related, matrix associated, actin dependent regulator of chromatin, subfamily a like 1)
- BCAS2 (BCAS2 pre-mRNA processing factor)
- NAIF1 (nuclear apoptosis inducing factor 1)
- MCRS1 (microspherule protein 1)
- SMC4 (structural maintenance of chromosomes 4)
- LRWD1 (leucine rich repeats and WD repeat domain containing 1)
- GINS1 (GINS complex subunit 1)
- HSPA2 (heat shock protein family A (Hsp70) member 2)
- TOPBP1 (topoisomerase (DNA) II binding protein 1)
- POLD1 (DNA polymerase delta 1, catalytic subunit)
- NFRKB (nuclear factor related to kappaB binding protein)
- A0A8V0YA49
- PARP1 (poly(ADP-ribose) polymerase 1)
- SETD5 (SET domain containing 5)
- A0A8V1AF36
- SMC1B (structural maintenance of chromosomes 1B)
- MMS22L (MMS22 like, DNA repair protein)
- HORMAD2 (HORMA domain containing 2)
- PHF12 (PHD finger protein 12)
- NCAPG2 (non-SMC condensin II complex subunit G2)
- A0A8V0ZUU8
- XRCC3 (X-ray repair cross complementing 3)
- MCM6 (minichromosome maintenance complex component 6)
- NCAPG (non-SMC condensin I complex subunit G)
- SIN3B (SIN3 transcription regulator family member B)
- PLRG1 (pleiotropic regulator 1)
- CHEK1 (checkpoint kinase 1)
- SIN3A (SIN3 transcription regulator family member A)
- HELB (DNA helicase B)
- FAM60A (family with sequence similarity 60 member A)
- TEX11 (testis expressed 11)
- CC2D1B (coiled-coil and C2 domain containing 1B)
- BRMS1L (breast cancer metastasis-suppressor 1-like)
- SUDS3 (SDS3 homolog, SIN3A corepressor complex component)
- RAD21L1 (RAD21 cohesin complex component like 1)
- ANP32E (acidic nuclear phosphoprotein 32 family member E)
- LOC107054982 (zinc finger MIZ domain-containing protein 2-like)
- PRIM1 (primase (DNA) subunit 1)
- RRS1 (ribosome biogenesis regulator homolog)
- HDAC1 (histone deacetylase 1)
- RAD21 (RAD21 cohesin complex component)
- SMARCA5 (SWI/SNF related, matrix associated, actin dependent regulator of chromatin, subfamily a, member 5)
- RAD50 (RAD50 double strand break repair protein)
- GINS3 (GINS complex subunit 3)
- ING3 (inhibitor of growth family member 3)
- YY2 (YY2 transcription factor)
- SMARCAD1 (SWI/SNF-related, matrix-associated actin-dependent regulator of chromatin, subfamily a, containing DEAD/H box 1)
- POLD3 (DNA polymerase delta 3, accessory subunit)
- CFDP1 (craniofacial development protein 1)
- UCHL5 (ubiquitin C-terminal hydrolase L5)
- POLD4 (DNA polymerase delta 4, accessory subunit)
- CCDC36 (coiled-coil domain containing 36)
- BAZ1B (bromodomain adjacent to zinc finger domain 1B)
- PLK1 (polo like kinase 1)
- ORC5 (origin recognition complex subunit 5)
- INO80C (INO80 complex subunit C)
- PCNA (proliferating cell nuclear antigen)
- SLC5A8 (solute carrier family 5 member 8)
- DMC1 (DNA meiotic recombinase 1)
- POLA1 (DNA polymerase alpha 1, catalytic subunit)
- EME2 (essential meiotic structure-specific endonuclease subunit 2)
- HDAC2 (histone deacetylase 2)
- ETAA1 (Ewing tumor associated antigen 1)
- ORC2 (origin recognition complex subunit 2)
- EP400 (E1A binding protein p400)
- SYCE2 (synaptonemal complex central element protein 2)
- NEK2 (NIMA related kinase 2)
- RPA2 (replication protein A2)
- H2AX (H2A.X variant histone)
- POLA2 (DNA polymerase alpha 2, accessory subunit)
- SYCP1 (synaptonemal complex protein 1)
- KMT2E (lysine methyltransferase 2E)
